# cellular response to mechanical stimulus

Organism: Drosophila melanogaster
Source: Gene Ontology annotations
Aspect: biological process
Evidence codes: IBA biological aspect of ancestor; IDA direct assay; IEP expression pattern; IMP mutant phenotype

Any process that results in a change in state or activity of a cell (in terms of movement, secretion, enzyme production, gene expression, etc.) as a result of a mechanical stimulus.

Genes annotated directly (9):
- DCX-EMAP (Doublecortin-domain-containing echinoderm-microtubule-associated protein): involved in, IMP PMID:37651176
- GABA-B-R2 (metabotropic GABA-B receptor subtype 2): involved in, IMP PMID:25151265
- Gat (GABA transporter): involved in, IDA PMID:25151265
- nompC (no mechanoreceptor potential C): involved in, IMP PMID:23222543
- Piezo (piezo): involved in, IMP PMID:22343891; IMP PMID:22343900; IBA
- Ptp61F (Protein tyrosine phosphatase 61F): involved in, IMP PMID:36384105
- Pzl (Piezo-like): involved in, IBA
- TotA (Turandot A): involved in, IEP PMID:11369236
- zip (zipper): involved in, IDA PMID:25684354

Identifier: GO:0071260
Synonyms: cellular mechanical stimulus response
Parent terms: is a response to mechanical stimulus; is a cellular response to abiotic stimulus; is a cellular response to external stimulus
